Organism: Danio rerio
Source: FishEnrichr library Phenotype GeneRIF
Set type: genes linked to the term through PubMed papers that mention both

Genes (16):
crb1 crb2a crb2b eve1 gbx1 hoxb1b lgr4 lgr6 lhx2b lhx9 mmp25b nr4a2b pals1a ptk7b tcf7l1a wnt8a

Gene list: posterior neural tube
